microRNA set: histone demethylase activity (H3-K36 specific)
Species: Homo sapiens
Database: miEAA, miRPathDB GO Molecular function mature

microRNAs (1):
hsa-miR-106b-3p
